Pathway: Synthesis of 5-eicosatetraenoic acids
Species: Rattus norvegicus
Database: Reactome, Enrichment Map gene sets
Identifier: 10185219
Note: members projected from human orthologs

Genes (6):
- Alox5 (arachidonate 5-lipoxygenase)
- Alox5ap (arachidonate 5-lipoxygenase activating protein)
- Ltc4s (leukotriene C4 synthase)
- Pon1 (paraoxonase 1)
- Pon2 (paraoxonase 2)
- Pon3 (paraoxonase 3)
